GO term: skeletal muscle myosin thick filament assembly
Species: Canis lupus familiaris
Database: Gene Ontology annotations
Description: The aggregation, arrangement and bonding together of proteins to form the myosin-based thick filaments of myofibrils in skeletal muscle.
Identifier: GO:0030241
Parent terms: is a striated muscle myosin thick filament assembly; part of skeletal myofibril assembly
Aspect: biological process
Evidence codes: IEA electronic annotation

Genes annotated directly (2):
- TCAP (titin-cap): involved in, IEA
- TTN (titin): involved in, IEA
